Transcription factor: ZFP91 (ZFP91 zinc finger protein, atypical E3 ubiquitin ligase)
Species: Homo sapiens
Database: DoRothEA, low-confidence levels D and E
Confidence scale: A (highest, curated) to E (lowest, predicted from motifs or co-expression)

Confidence E, positive mode of regulation (1039):
RNF4, AGPS, DHX29, MOB1A, LACTB, MORF4L1, ACTL6A, ATRX, SUDS3, WBP11, NUCKS1, FAM20B, KLHL20, LARP1, GALNT1, UFSP2, RAB1A, YWHAG, VEZF1, NEK4, MTRF1L, SDE2, OTUD7B, RRAS2, RABGAP1,
SLC25A32, FASTK, KRAS, ASNSD1, SEC63, FUBP3, ITGAV, AHCYL1, UBXN4, HNRNPH2, HAAO, BOD1L1, EIF4E, FAM91A1, BPNT2, TRMT6, ARFGEF1, PDS5A, SP3, GSK3B, DYM, PRELID3B, CCNK, RAB6A, GLRX3,
ITGB1, PGLS, NSMAF, TSTD2, EIF3J, RIF1, CERS6, NOP14, BIRC6, SPAG1, FAF2, DYNC1LI2, VAPA, INTS13, API5, CBLL1, PPP6R3, ERGIC2, FRG1, OCRL, DHX9, CAP1, PLEKHA1, EAF1, YY1,
MTREX, USP38, KCMF1, TM9SF3, DDX18, DDX19A, HNRNPF, RANBP2, SIRT1, PPP3CB, PIK3CB, MTPAP, CDC42SE2, BACH1, TAF2, COPS3, BRD7, FBXO11, ECPAS, RTF1, PAQR3, REEP3, SPTLC1, LARP1B, YTHDF2,
E2F6, DCAF12, GRSF1, DNM1L, MAP2K4, EIF2A, ROCK1, ZHX1, MIB1, MMADHC, NGLY1, CPSF2, JAK1, GLO1, ALKBH7, CLPX, YTHDF3, HECA, URI1, CSNK2A1, NCOR1, AZIN1, PAIP2, MKLN1, ABRAXAS2,
PPP4R3B, WBP4, SNX19, DIMT1, BAZ1B, HDIP1, HBS1L, DENND5A, BTBD1, FTO, AK3, YIPF6, CALU, NFATC3, SLC71A2, PPDPF, RASSF8, LYRM2, SEC23A, ANKRD17, PRKD3, NONO, MRPS10, DHX32, TRAPPC10,
UBR7, PPP2R2A, DCAF1, MED13, MYCBP2, MED1, PDLIM5, HMGB1, MAPK6, ARL8B, VPS26C, UTP15, XPO7, DARS1, CCNG1, TRIM44, SETD3, ATAD1, HNRNPLL, EIF3M, DDX42, SNAP29, TMEM248, UBLCP1, GGNBP2,
MTRR, GNA13, HMGXB4, POLR3C, SMARCA5, SPART, RHOA, VPS13D, DLG1, MBTPS2, RNF14, PIP5K1A, EGLN1, ACAP2, HSPA9, GTF3C4, RNF145, UTP4, ZFAND3, HECTD1, RSBN1, ZNF106, MT-CYB, CHMP4B, SAMTOR,
LRR1, RSF1, RNASEH1, CHCHD3, JOSD2, POLA1, STT3B, KRR1, SOCS4, PUM1, ILRUN, NPM1, REV3L, LRRC42, SELENOI, ARMC8, PRKAR2A, PPP4R1, PRKDC, WAPL, THRAP3, KLHL5, SNX13, RAB22A, USP8,
PPM1B, ENSA, DIPK1A, ESF1, UBE2A, LRPPRC, ZFR, SLC25A46, LARP4, NUDCD1, CUL4A, ABHD13, NUP153, RNF138, HIPK3, TNKS2, CHUK, LPGAT1, TNKS, SNX4, MTMR6, GTPBP4, TYW3, CCDC25, PIK3CA,
CHMP3, CRK, UBA2, NAA15, ARHGEF12, SPIRE1, TMX4, ZBTB35, DHX15, VAMP3, PRDM4, PPTC7, NKAPD1, PIAS1, ANXA7, AHCTF1, CNOT1, CUL5, DNAJC24, TARS1, ELOA, EPM2A, GINM1, DNAJC3, BTF3L4,
TMED5, PCNX1, TMEM184C, PDS5B, YTHDF1, DHX40, DERL1, GTF2F2, TSG101, RBM27, TSLIG3A, UBE2D2, HDAC2, HNRNPA2B1, C5orf22, RAB2A, ARHGAP5, HSPA14, IREB2, DESI2, LRP12, ATP13A3, PRMT3, SERINC1, YWHAB,
NEDD1, TBK1, LYPLA1, HAUS6, PIK3C2A, KARS1, PSMD5, HMGN4, RFFL, UPRT, NKIRAS1, C9orf78, SUPT6H, KAT5, PRKRA, ARNT, AKIRIN1, VPS37A, DDX46, G3BP1, RBSN, IDH3A, GNG10, WASL, ADAM17,
CHRAC1, UPF2, AP1G1, ROCK2, ARFGEF2, COP1, CAMK2D, GSPT1, RLIM, HCCS, BCL2L13, CPD, TMF1, NAA35, SPPL2A, INO80, OSBPL11, SEL1L, ATG4A, ACTR8, YAP1, CSNK1A1, BNIP2, NUCLEOLIN, PALB2,
TRIM37, TEAD1, PEX1, RRM2B, ARCN1, DDX50, PCNP, SYPL1, DENND4A, CCDC50, ACBD5, KDSR, ESCO1, STAG2, PARL, PRKAR1A, DYRK1A, RBBP4, COQ10B, MIA3, PPP2R5E, ATF6, USP9X, PLAA, FNIP1,
PPP1CC, SUZ12, DCTN4, MTMR9, CAPZB, MCPH1, EIF2S1, SETX, KIAA1143, ZNF317, DDX21, TOP1, PDE12, NBN, ITPRID2, TRIP11, ANKRD12, ATXN1L, TLK2, USP16, UHMK1, PSMD12, TOR1A, DNAJC7, ATMIN,
KPNA1, DNAJC21, RAP1A, TFAM, AGGF1, CCT6A, TMED8, GLUD1, HNRNPK, MAN1A2, NANP, EIF3A, RAB11FIP2, PSME4, STAG1, ANKRD24, PLEKHA3, WDR43, ADSS2, CAND1, SAE1, KTN1, POLR2B, TRAPPC1, SSB,
TAX1BP1, DNPH1, CHMP2B, ITPRIPL2, BLTP3A, DAZAP2, GBE1, ARHGAP35, PPP2R5C, GOLGA5, ABCE1, ADAM10, GID4, MAPK1IP1L, CTCF, ELF1, GOLM2, WRN, ARL5A, SET, MOB4, ICE1, STRN, EIF4ENIF1, AQR,
CDC73, USO1, SUPT16H, DLD, SLK, PAIP1, SEH1L, SRPK2, PDXDC1, SNRNP27, NAF1, HNRNPA0, SEC62, EIF5, EXOC5, TTC33, CCDC91, RNF41, CDC5L, RWDD1, SLC38A1, LSM12, DENND6B, PCMT1, EEA1,
ATG5, PGGT1B, PLRG1, MAPK9, UBE2R2, USP1, RSRC1, VCPIP1, CHM, XPR1, DNTTIP2, ANKRD40, GAPVD1, IDE, RPP14, SCYL2, DEK, PPP4R3A, COPS2, CLTC, SHARPIN, AP4E1, XRCC5, UBP1, MRPL3,
MIER1, SMC1A, SUMO3, AFG3L2, PGRMC2, SLC36A4, MTOR, CIPC, TOMM20, ZFYVE9, PPIG, PABPC1, ZBTB11, BECN1, STK24, TAOK3, PPP1R8, UBE2K, CCDC117, KPNA3, GNG12, ANKRD13C, RBM17, XRN1, TMEM181,
YAF2, AGTPBP1, BRAP, RNF168, SNX25, FBXW11, RAB18, MED14, OSBP, AFF4, RMC1, CMSS1, STRN3, TMEM131, ATP6V1C1, PPM1A, RRP15, RPL7L1, PDZD8, LRRC58, M6PR, ARIH1, CUL1, BCLAF1, NIPA2,
YBX1, USP24, TOP2B, ZNF800, SEC22B, SPAST, XRN2, UBE2E1, GNB1, SNIP1, MCFD2, MAPK1, FAM177A1, BUD31, C2orf69, SIN3A, PPP2CB, RECQL, VTI1A, ZNF143, CHLSN, GMPS, POLE3, HAT1, SEC24B,
SLC9A6, METTL8, ARIH2, YRDC, GNAQ, SLAIN2, BLTP2, GMFB, RTL8C, RAB12, LIN54, NUDT15, PSMD6, SEC22C, RALGAPB, ABCB7, OSTM1, IFT57, NUP98, CCDC47, UBE2D1, NDC1, TP53BP2, OPA1, SAR1A,
USF3, WAC, USP25, BLTP3B, DCTN6, NCKAP1, TMEM38B, COPB1, TMEM256, NSRP1, PATL1, MBNL1, UBE2G1, PPP4R2, STAM, RNF139, ZNF664, ZDHHC20, CLINT1, TEX2, TBC1D15, NRAS, SBNO1, UBXN2A, DNAJC2,
MRFAP1, ZNF770, FAF1, CDC42, CFAP97, EFR3A, OSBPL8, SAP130, SMC3, KCTD20, MBTPS1, GIGYF2, TAF3, RABEP1, YES1, MCMBP, HCFC2, ARFGAP3, OPN1SW, COMMD2, EIF4EBP2, PDCD10, C5orf24, KIF2A, DDX52,
MFN1, C11orf58, ENY2, ASXL2, PPP1R2, SMARCC1, TMEM183A, USP39, CWC27, DDX6, CUL2, SERINC3, BLOC1S6, SEC23IP, CLOCK, RNF6, DYNC1LI1, PAFAH1B1, USP34, KLHDC10, PSEN1, RSPRY1, ANP32E, CAPRIN1, ATP6AP2,
SRPK1, CCSER2, PDCD6IP, PSMD11, RAB3GAP2, DCAF10, ZFAND6, NUP160, MSANTD3, CANX, FBXO45, SRSF4, TWF1, STYX, STAU1, DHX36, FOXJ3, YME1L1, SS18, TAOK1, IK, VTA1, PSMD7, FBXO28, KPNA6,
PAK2, RIOK1, GPN1, RC3H2, TNPO1, TERF2, ATL3, PRNP, HAPSTR1, RPRD1A, MBD2, LIMS1, KHDRBS1, ZMYND11, SSBP1, PRPF40A, NAA50, SLBP, TCEA1, CCNC, MAP2K1, ZNF148, H2AZ2, RAD23B, MPND,
IMMT, LONRF3, VDAC2, UBE2Q1, RIOK2, CPNE3, USP12, DIS3, UEVLD, APPL1, SETD2, PSPC1, EIF4G3, RNF11, CMPK1, LARP7, ARPP19, PURB, ACBD3, SF3A3, LTAP1, ATP6V0A2, CDC27, PCGF6, SNW1,
STX12, GOLGA7, BTBD10, SYNCRIP, BMPR2, IPO5, TIPRL, RTN3, UBE2D3, STRAP, DPM1, DCP1A, UBR5, IPO8, SHOC2, FDX1, SBDS, FBXW2, CDC40, VKORC1L1, RPS6KB1, AMFR, VAPB, PNPLA8, SLC4A1AP,
GOLGA4, SON, FAM204A, SH3GLB1, SMNDC1, ZC3H15, LLPH, RWDD4, MEX3C, AGFG1, TMX1, NFX1, AMOTL1, NUP88, ZBTB2, SLU7, FHIP2A, TMED2, MMGT1, HSPA4, SLC71A1, HNRNPUL1, SLC30A6, CSNK2A2, GTPBP8,
ZNF639, PPFIA1, SF3B2, ATE1, METAP2, MFSD6, SPAG9, UBAP1, NRBP1, HSPA13, ABCF2, TOPBP1, PPP1R15B, ASH1L, MKRN2, RYBP, WNK1, PANK3, IPO7, NAA30, ENOX2, RAD1, NIN, KPNA4, DDX1,
NUDT14, SNAP23, EIF4E3, BTBD2, RAD21, TPP2, UTP11, PPCDC, UBE2J1, BRMS1L, NAE1, NCOA6, HNRNPR, FYTTD1, FER, SGPP1, PA2G4, VPS26A, FBXO21, SENP2, MTMR2, SPCS3, ETF1, ARL13B, COPA,
UBR3, RIOK3, SMU1, BCAP29, CAPZA2, CLIP1, MARCHF5, RO60, PHF20, PRKAA1, DCUN1D1, KIF16B, OSGIN2, USP10, PPP6C, SMC2, UBR1, DR1, NF1, AMD1, MRPL19, SMAD4, KIF1B, NUP155, PTDSS1,
NUDT21, PRPF18, PBRM1, OXSR1, OTUD4, SMAP1, DNAJA2, RRN3, LSM14A, CUL3, ATP2A2, HS2ST1, PRRG1, KPNB1, TAPT1, USP47, CS, FAM168B, SAR1B, BAG5, USP7, VPS54, THUMPD3, NARS1, UBE3C,
ATP11B, DNAJC8, PIKFYVE, TMEM167B, DPH3, AP3M1, FOXN3, MT-ND3, MTDH, CNBP, NCBP2, AKR7A2, RNGTT, ENTPD4, RPAP3, AIMP1, RMP64, CSGALNACT2, EIF5B, PAFAH1B2, PCGF5, CSDE1, SAMD8, EIF4G2, RAB7A,
SERBP1, NUDCD2, VBP1, FASTKD2, CNOT7, USP14, GNS, CCDC126, RPS6KA3, RAB21, DDX3X, RAB5A, USP32, SLC30A5, KCTD9, SOS2, ATG3, CIAO1, EFCAB14, OLA1, ZC3H11A, SRP72, GTF2H1, NMD3, PWP1,
EPS15, WDR26, CDV3, EVI5, CBX3, CDYL, HIPK1, SFMBT1, DDX20, PTP4A2, CCT8, TANK, G3BP2, TAB2, CYB5R4, VAMP7, TGFBRAP1, QKI, RANBP9, PPP2CA, IFT54, TRIM33, PTPN11, POLR1F, TMED7,
AP1AR, PITPNB, SEPTIN10, CEP350, RAB3GAP1, CAB39, SMAD2, DEGS1, ZRANB1, NSMCE1, CALCOCO2, THOC2, UBQLN1, CCNY, CAST, TASOR2, FNDC3B, CYLD, TRAPPC8, KIAA0232, GOLT1B, RB1CC1, TPR, SENP1, PHPT1,
CDK12, JADE3, SETD7, SLC35E1, GOLPH3, DLAT, RNF141, TRIP12, CCT2, TMED10, HIVEP2, GFM1, ST13, SRRD, RALBP1, ADAM9, NUS1, FEM1B, CRYBG3, WDR82, KIF5B, PSMC1, ITCH, DPP8, ANKRD28,
TCP1, TXNRD1, CEBPZ, CDC50A, UBE3A, CAMSAP2, SLC2A4RG, ACTR2, XPOT, SRFBP1, ZYG11B, SEPTIN2, ELK4, HAUS2
